Organism: Aspergillus nidulans FGSC A4
Source: Gene Ontology annotations
Aspect: biological process
Evidence codes: IBA biological aspect of ancestor

Genes annotated directly (1):
- sac6 (fimbrin): involved in, IBA

GO term: actin filament network formation
The assembly of a network of actin filaments; actin filaments on different axes and with differing orientations are crosslinked together to form a mesh of filaments.
Identifier: GO:0051639
Synonyms: actin gel biosynthesis; actin gel formation
Parent terms: is a actin filament organization
